Transcription factor: Max (Max protein) (part 4 of 5)
Species: Mus musculus
Database: UniBind robust binding sites
Method: ChIP-seq peaks with a well-placed motif match, within 1000 bases of a transcription start site; from most of the collection's experiments

Genes with a site, most supported first, continued:
Pcgf3, Rnf212, Galnt9, Mn1, Tfip11, Srrd, Hps4, Gm43759, Ficd, Selplg, Alkbh2, Myo1h, Gm57857, Unc119b, Srsf9, Gm13832, ENSMUSG00000081282, Srrm4, Taok3, Pebp1, Rasal1, Ptpn11, Rpl6, Gm26205, Trafd1,
Gm42020, Acad12, Sh2b3, Cux2, Anapc5, Hip1r, Gm43661, Sbno1, Gm42838, Ubc, Gm10382, Piwil1, ENSMUSG00000105483, Nipsnap2, Sumf2, Chchd2, Auts2, Gm28616, Gtf2i, Gtf2ird1, Gm42882, Mettl27, Stx1a, Styxl1, Mdh2,
Hspb1, Serpine1, Gm43012, Epo, Gnb2, Pcolce, Sap25, Spacdr, Gpc2, Stag3, Gm43720, Sun1, Mad1l1, Gna12, Sdk1, Papolb, Actb, Baiap2l1, Dmrt1i, Nptx2, Smurf1, Arpc1a, Lnx2, Polr1d, Gsx1,
Flt3, Gm26597, ENSMUSG00000057157, ENSMUSG00000107037, D5Ertd605e, Gm15411, B3glct, Stard13, Rfc3, Sdhaf3, Gm26774, Tmem106b, Foxp2, Gm29591, Gm22267, Pot1a, Gm20756, ENSMUSG00000043340, Gm42547, Flnc, Tnpo3, Smo, Smkr-ps, Klhdc10, 1700012C14Rik,
Copg2, ENSMUSG00000085321, 2210408F21Rik, Agbl3, Ubn2, Luc7l2, Hipk2, Kdm7a, Gm49041, 8030453O22Rik, Dennd2a, Ssbp1, Ephb6, Tcaf1, Cul1, ENSMUSG00000052241, Rny1, Zfp212, Zfp956, Krabd3, Gm16630, Zfp862-ps, Zfp775, AI854703, Igf2bp3,
Tra2a, Stk31, Cycs, 5430402O13Rik, Nfe2l3, Hnrnpa2b1, Cbx3, Hoxa1, Hotairm1, ENSMUSG00000098537, Hoxa7, Hoxa9, Hoxa10, Gm16499, Tril, Chn2, Lancl2, Gm25726, Snca, Prdm5, ENSMUSG00000085689, ENSMUSG00000047905, Eif2ak3, Krcc1, Mir8112,
Mat2a, Particl, Capg, Tcf7l1, Pcgf1, Rtkn, 1700003E16Rik, Wdr54, Dctn1, Zfp638, ENSMUSG00000081669, Rab11fip5, Tia1, ENSMUSG00000101655, Gmcl1, Gm44036, Aak1, 2610306M01Rik, Gfpt1, Rab43, Cnbp, ENSMUSG00000107798, Hmces, Gm26636, H1f10,
Gm5577, ENSMUSG00000106591, Kbtbd12, Mgll, ENSMUSG00000097730, Iqsec1, Xpc, Lsm3, Gm45218, Gm45217, Nr2c2, Gm20705, ENSMUSG00000088699, Gm16433, Edem1, Oxtr, Ogg1, Gm15492, Gm43912, Sec13, Atg7, H1f8, Plxnd1, Zfand4, Gm44103,
Zfp422, Zfp637, Dcp1b, Fbxl14, Rad52, ENSMUSG00000097831, Wnk1, Ninj2, Cecr2, Bid, Phc1, Aicda, Gdf3, Lpcat3, Grcc10, Rnu7, Eno2, Spsb2, Cdca3, Usp5, P3h3, Ptms, Mlf2, Acrbp, 4930557K07Rik,
Lpar5, Mir7045, Rad51ap1, Ferry3, Ccnd2, ENSMUSG00000107946, Lrp6, Borcs5, Gpr19, 2810454H06Rik, Gm44238, Apold1, Ddx47, Fam234b, H4c16, H2aj, ENSMUSG00000105415, Arhgdib, Eps8, Cmas, C2cd5, Irag2, ENSMUSG00000087277, Ndufa3, Oscar,
Leng1, Gm15929, Ppp1r12c, Gm15873, Syt5, Isoc2a, Ssc5d, Zfp784, Zfp787, Gm45841, Zfp773, Nop53, ENSMUSG00000093249, Zfp541, Dhx34, Inafm1, Slc1a5, Ptgir, Hif3a, Mir3100, Meiosin, Ppm1n, Klc3, Trappc6a, Bloc1s3,
Gemin7, Clasrp, Relb, Clptm1, Tomm40, Zfp61, Irgc, Cadm4, Dmrtc2, Lypd4, Ceacam1, Egln2, Sertad1, Prx, ENSMUSG00000087371, Psmc4, Eid2, Rps16, ENSMUSG00000077711, Gmfg, Samd4b, Fbxo27, Ech1, Kcnk6, Zfp940,
Gm26554, Zfp74, ENSMUSG00000063623, Alkbh6, Tyrobp, Nfkbid, Cox6b1, Usf2, ENSMUSG00000097750, Uba2, ENSMUSG00000086631, Kctd15, Cebpa, Gm45091, Lrp3, Slc7a9, Tdrd12, Nudt19, Zfp536, Plekhf1, Zfp939, ENSMUSG00000046372, AW146154, Gm20449, Zfp719,
1700008O03Rik, Scaf1, Nosip, Prrg2, Slc6a16, Ppfia3, Mtag2, Gm45619, Plekha4, Ppp1r15a, Gm45437, Fut2b, Abcc8, Tsg101, Zdhhc13, Svip, Gabra5, Gabrb3, Mkrn3, Gm27252, Trpm1, Tjp1, Lrrk1, 4833412C05Rik, Gm39027,
Pgpep1l, Gm44688, Gm44686, Fam174b, ENSMUSG00000091890, Isg20, Pex11a, Wdr93, Mesp1, Mesp2, Ngrn, Prc1, Rps17, Cpeb1, Hdgfl3, ENSMUSG00000109383, Mesd, Gm49493, ENSMUSG00000097016, Grm5, Prss23, Hikeshi, Eed, E230029C05Rik, Gm45222,
Ccdc90b, Pcf11, Rab30, Usp35, Tsku, Emsy, Uvrag, Gm45185, Arrb1, ENSMUSG00000097974, Ucp2, Coa4, Fam168a, Atg16l2, Nup98, Or52n4, Fhip1b, ENSMUSG00000086414, Rbmxl2, Stk33, 1700095J03Rik, Rpl27a, Snora3, Nrip3, Rnf141,
Eif4g2, ENSMUSG00000085049, Far1, Spon1, Rras2, Cyp2r1, 1110004F10Rik, ENSMUSG00000087621, Pik3c2a, ENSMUSG00000108461, Nucb2, Xylt1, Arl6ip1, Gm23229, Gm44652, Itpripl2, Coq7, Gprc5b, Uqcrc2, Gm45112, Dctn5, Palb2, Arhgap17, Zkscan2, Nsmce1,
Eif3c, Gm25579, Cln3, Sez6l2, Asphd1, Pagr1b, Cd2bp2, Zfp646, Armc5, Rusf1, Mcmbp, Wdr11, Pstk, Gpr26, Dock1, Jakmip3, Lrrc27, Stk32c, Gm45328, Utf1, Syce1, Sigirr, Phrf1, Gatd1, Pidd1,
Polr2l, Ap2a2, R74862, Phlda2, ENSMUSG00000096999, Insr, Pex11g, Trappc5, Gm45231, Timm44, Zfp958, Gm18393, ENSMUSG00000109291, Ing1, Arhgef7, ENSMUSG00000092656, Adprhl1, Slc9d1, Dcun1d2, ENSMUSG00000107742, Tdrp, Dlgap2, Gm37844, Gm21769, 6820431F20Rik,
Nek3, Ckap2, Vps36, Slc25a15, 1810012K16Rik, Vdac3, Plat, Gpat4, ENSMUSG00000103925, Sfrp1, Ido1, Ash2l, Unc5d, Rnf122, Tti2, Snord13, Pofut3, Nrg1, Dusp4, Cldn23, Micu3, Mir7666, Slc7a2, Mtus1, Pcm1,
Cyp4v3, Sorbs2, Slc25a4, Acsl1, Casp3, Primpol, Gm31786, ENSMUSG00000100706, Neil3, Vegfc, Spcs3, Fbxo8, Cep44, Lpl, Pbx4, Borcs8, Rfxank, ENSMUSG00000079033, Klhl26, Pgpep1, Jund, ENSMUSG00000080058, Arrdc2, Ocel1, Nr2f6,
Abhd8, Gtpbp3, Ccdc194, Tom1, Gm45822, Rasd2, Prmt9, Smad1, Inpp4b, Tbc1d9, ENSMUSG00000074228, Samd1, 1700067K01Rik, Il27ra, Cacna1a, Gadd45gip1, Calr, ENSMUSG00000087685, ENSMUSG00000118643, Fbxw9, A230103J11Rik, N4bp1, ENSMUSG00000098434, Brd7, Snx20,
Gm45640, Amfr, ENSMUSG00000110524, Nlrc5, ENSMUSG00000097194, Pllp, Katnb1, Kifc3, Ndrg4, Terb1, Ciao2b, Fhod1, Slc9a5, Plekhg4, Hsd11b2, Ripor1, Enkd1, 4933405L10Rik, Pskh1, Nfatc3, Nqo1, Psmd7, Dhodh, Pkd1l3, Ist1,
Ap1g1, Phlpp2, Gm17344, Marveld3, Zfp612, Mlkl, Wwox, Cmip, Mphosph6, ENSMUSG00000074065, Osgin1, Adad2, Crispld2, 1700016A09Rik, Mir7687, Zcchc14, Cyba, Trappc2l, Galns, Mc1r, Afg3l1, Rab4a, Fam89a, Coa6, ENSMUSG00000110498,
Msantd4, Cep126, Trpc6, Maml2, Sesn3, Fut4, Med17, Zfp558, Zfp846, Pin1, Icam1, Gm26592, Tyk2, Cdc37, Keap1, Cdkn2d, ENSMUSG00000110915, Mir199a-1, Spc24, Rab3d, ENSMUSG00000111856, Acp5, Matcap2, Rp9, Bbs9,
Dpy19l2, Tbx20, Vps26b, Ncapd3, Aplp2, Prdm10, 4930517E14Rik, Ets1, Gm47785, Hyls1, Pate2, Scn3b, Mir100hg, ENSMUSG00000111726, Sorl1, 4930546K05Rik, ENSMUSG00000093745, Pou2f3, Oaf, Gm30373, C1qtnf5, Gm20444, Cbl, Gm26306, Bcl9l,
Cxcr5, Gm47231, Gm47232, Tmem25, Gm48702, Kmt2a, ENSMUSG00000110773, Mpzl2, Cep164, Pcsk7, Rnf214, Tex12, Dixdc1, Ppp2r1b, Fdx1, Slc35f2, Dmxl2, Dnaja4, Skic8, Crabp1, Tspan3, Hmg20a, Peak1, Sin3a, Scamp5,
Rpp25, Fam219b, ENSMUSG00000097445, Cplx3, Csk, Arid3b, Sema7a, Cd276, ENSMUSG00000103486, Gm47271, Neo1, ENSMUSG00000095956, ENSMUSG00000052143, B930092H01Rik, ENSMUSG00000088743, Spesp1, Fem1b, Map2k5, Aagab, Iqch, Tipin, Igdcc3, Parp16, Clpx, Kbtbd13,
Rasl12, Snx1, Herc1, Ca12, Tpm1, Gm22145, C2cd4a, Mir3109, Fam81a, Ccnb2, Gm10642, Tcf12, Ccpg1, Pierce2, Gm20509, Khdc3, Gm20649, Tmod3, Tmod2, Scg3, Mto1, Gm17324, Cdc50a, 4930429F24Rik, Mei4,
Ibtk, ENSMUSG00000103715, ENSMUSG00000056031, Ripply2, Adamts7, Plscr1, Plscr2, B430319G15Rik, Pxylp1, Prr23a1, Faim, Pik3cb, Dzip1l, Topbp1, Tmem108, Atp2c1, Alas1, Gm33564, Tex264, ENSMUSG00000102300, Hyal2, Gm9917, Sema3f, Camkv, Gm37974,
Dag1, Rhoa, Tcta, Ndufaf3, ENSMUSG00000103103, Wdr6, Gm24259, Uqcrc1, Dhx30, Cspg5, Elp6, Prss44, Als2cl, Tmie, Trank1, Ubp1, Dync1li1, Azi2, Wdr48, Gm2449, Vipr1, Lyzl4, Klhl40, Gm47108, Higd1a,
ENSMUSG00000111079, Gm26797, Topaz1, Sacm1l, Syp, Plp2, Bcor, Ddx3x, Maoa, Gm14636, Ndufb11, Rbm10, Cdk16, Syn1, Elk1, Slc25a43, Rpl39, C1galt1c1, Aifm1, Stk26, Mbnl3, Gpc3, Hprt1, Mospd1, Ints6l,
Mmgt1, Mtm1, Prrg3, Dusp9, Atp6ap1, Plxna3, Ikbkg, G6pdx, Dxz4, Tmem47, Gk, Nr0b1, Arx, Pola1, Spin4, Amer1, Yipf6, Eda, Tex11, LOC118568451, Snx12, Med12, Ogt, Ercc6l, ENSMUSG00000098262,
Diaph2, Cstf2, Taf7l, Timm8a1, Rpl36a, Gla, Hnrnph2, Tceal8, Tceal9, Radx, Alg13, Gm15138, Phf8, Huwe1, Rragb, Sat1, Sms, Sh3kbp1, Gm15201, Ap1s2, Gemin8, Tceanc, Xkr4, Gm19026, Pcmtd1,
Sntg1, Vcpip1, Gm39590, Mcmdc2, Cops5, A830018L16Rik, Sulf1, Ncoa2, Xkr9, Eya1, Msc, ENSMUSG00000054493, Terf1, Gm28095, Eloc, D030040B21Rik, Crispld1, Gm16070, Gm45784, Gm28756, Efhc1, Tram2, Gm28287, Ogfrl1, Fam135a,
Gm37580, Gm15455, Prss40, Amer3, ENSMUSG00000045815, Arid5a, ENSMUSG00000102231, Mgat4a, Aff3, ENSMUSG00000103531, Creg2, ENSMUSG00000097083, Rfx8, Map4k4, Gm16894, Il1r1, Il1rl2, Pou3f3, ENSMUSG00000060424, Gm20646, Gpr45, ENSMUSG00000041878, Nck2, Gm38228, Col5a2,
Mfsd6, Inpp1, Ormdl1, Pms1, Gm28778, Hecw2, Sf3b1, Sgo2a, Aox1, Capstert, Tmem237, ENSMUSG00000097573, Mpp4, Sumo1, ENSMUSG00000083118, Pard3b, Rps13-ps7, Ino80d, Ino80dos, Eef1b2, Ndufs1, ENSMUSG00000098850, 1700039I01Rik, Plekhm3, Unc80,
Lancl1, ENSMUSG00000099707, ENSMUSG00000093843, Marchf4, ENSMUSG00000093155, ENSMUSG00000099472, ENSMUSG00000099204, Gm28294, Speg, Gmppa, Asic4, Chpf, Tmem198, Obsl1, Slc4a3, Rnf228, Acsl3, Utp14b, Scg2, Serpine2, Rhbdd1, Slc16a14, A630001G21Rik, Gpr55, Ecel1,
Ngef, Neu2, Dgkd, Gm19582, Glrp1, Gm19589, Arl4c, 1700067G17Rik, Sh3bp4, Gbx2, Ackr3, Gm36970, Mlph, Rab17, Gm19085, Ift54, Asb1, Twist2, Gm29100, Cops9, Rnpepl1, 5033417F24Rik, Gpr35, Stk25, Gm28536,
Dtymk, Pam, Rnf152, Gm17634, Tnfrsf11a, Gm26080, Rnu4atac, ENSMUSG00000107722, C1ql2, ENSMUSG00000101791, Ccdc93, Lypd1, Nckap5, Gm37772, Cd55b, Cd55os, Cd55, ENSMUSG00000085526, Yod1, ENSMUSG00000102055, Rab29, Lemd1, Mir135b, Rbbp5, 6030442K20Rik,
Nfasc, ENSMUSG00000116158, Etnk2, Atp2b4, Optc, Gm1627, Gm8618, Adora1, Klhl12, Gm37935, Kdm5b, Gm26783, Arl8a, Gm26642, Elf3, Timm17a, ENSMUSG00000054412, Lad1, Tnnt2, Pkp1, Ascl5, ENSMUSG00000097448, Gm28556, 4933436E23Rik, Kcnt2,
Gm25663, ENSMUSG00000077516, Pla2g4a, Gm9687, Ptgs2os2, Hmcn1, Rnf2, ENSMUSG00000103238, 2810414N06Rik, 1700025G04Rik, Gm38238, Gm15479, Smg7, Nmnat2, Lamc2, Rgs16, Rnasel, C230024C17Rik, Gm28286, Ier5, BC034090, Acbd6, Qsox1, Cep350, ENSMUSG00000102833,
Soat1, Mrps14, Gm37729, Ankrd45, ENSMUSG00000102817, Dnm3, ENSMUSG00000066752, Selp, F5, Gm16548, Ccdc181, Nme7, Blzf1, ENSMUSG00000103383, Rcsd1, ENSMUSG00000088246, Mgst3, Lmx1a, Gm37502, Nos1ap, Gm10522, Mpz, Sdhc, Ppox, Usf1,
Ly9, Pea15a, Pigm, Gm37145, Slamf9, ENSMUSG00000104351, Slamf8, Dusp23, Gm36307, Exo1, Zbtb18, Gm37306, ENSMUSG00000099303, Mixl1, Sde2, Enah, Fbxo28, Trp53bp2, ENSMUSG00000073482, Capn2, Mark1, Slc30a10, Gm2061, 5033404E19Rik, Tgfb2,
Gm29491, Esrrg, ENSMUSG00000097416, Kcnh1, ENSMUSG00000094131, ENSMUSG00000100872, Irf6, Mir205hg, Gm38036, ENSMUSG00000099208, Esr1, ENSMUSG00000096553, Mtrf1l, Katna1, Tab2, Samd5, Rab32, B230208H11Rik, Txlnb, Nhsl1, Arfgef3, Gm32926, Ifngr1, Pex7, Mtfr2,
Gm5420, ENSMUSG00000097352, Mir7663, Moxd1, Enpp1, Gm9767, Tmem200a, ENSMUSG00000112797, Lama2, Ptprk, Mtcl3, ENSMUSG00000056316, Rspo3, Gm48159, Hddc2, Gm19073, ENSMUSG00000046463, Marcks, Tube1, Slc16a10, ENSMUSG00000111665, Wasf1, Cdc40, Mical1, ENSMUSG00000090708,
ENSMUSG00000111293, Sobp, 9030612E09Rik, Mtres1, ENSMUSG00000075162, Prdm1, Hace1, Vgll2, Gm47580, Slc35f1, Asf1a, Mcm9, Fam184a, Tbc1d32, Smpdl3a, Sh3rf3, P4ha1, ENSMUSG00000091184, Spock2, ENSMUSG00000112592, Unc5b, Pldi, Sgpl1, Adamts14, ENSMUSG00000112710,
Gm28447, Tysnd1, Macroh2a2, Neurog3, Hk1, Hk1os, Kifbp, ENSMUSG00000105203, Gm26479, Atoh7, ENSMUSG00000048185, Lrrtm3, Gm18777, Gm49454, Egr2, ENSMUSG00000112619, Rtkn2, Cdk1, Ipmk, Gm15398, Ggt1, Mmp11, Slc5a4a, Prmt2, Pcnt,
Col18a1, Ube2g2, Trpm2, Icosl, Casp14, 2610008E11Rik, C2cd4c, Tpgs1, Fstl3, Palm, Misp, Med16, ENSMUSG00000095023, R3hdm4, ENSMUSG00000095615, Cnn2, Abca7, Sbno2, Midn, Plk5, Tcf3, ENSMUSG00000089228, Btbd2, Oaz1, Lingo3,
ENSMUSG00000083808, ENSMUSG00000053603, ENSMUSG00000085779, Tjp3, Hmg20b, Celf5, Ankrd24, AU041133, 1700028I16Rik, Ckap4, Ric8b, Rtcb, Timp3, Gm16270, Gm16280, Gm48195, Igf1, Washc3, Dram1, Gas2l3, Slc17a8, Anks1b, Ndufa12, Tmcc3, ENSMUSG00000112354,
Galnt4, Gm48768, Dusp6, LOC118567817, Gm34983, Alx1, Tmtc2, Gm15663, Ppp1r12a, Pawr, Gm23105, Rpl6l, Bbs10, Gm28592, Glipr1l1, Gm8942, Ptprr, Rab3ip, ENSMUSG00000112627, Frs2, Yeats4, Gm48772, Cpsf6, Cpm, Saxo6,
Grip1os1, Gm15910, Msrb3, ENSMUSG00000086522, Wif1, Gm48435, Gm35696, Srgap1, Sros1, Slc16a7, Gm47862, Gm47972, Tspan31, A730063M14Rik, Gm23664, Arhgef25, Kif5a, ENSMUSG00000098057, Gm47200, R3hdm2, Gm48815, Atp5f1b, Snord59a, ENSMUSG00000111947, Baz2a,
Nabp2, Myl6, Myl6b, Rpl41, Erbb3, Dnajc14, Limk2, Sec14l4, Mtfp1, Tbc1d10a, Mtmr3, Zmat5, Uqcr10, Nipsnap1, Gas2l1, Gm11963, Gm11966, Tmed4, Zmiz2, ENSMUSG00000086839, Purb, Ikzf1, ENSMUSG00000085652, ENSMUSG00000073145, Ddc,
Grb10, Sec61g, Plek, Cnrip1, Meis1, Aftph, Gm12037, Peli1, Vps54, Wdpcp, Mdh1, Ehbp1, ENSMUSG00000092626, Commd1, Commd1b, Xpo1, Ahsa2, 1700030C12Rik, Gm47279, Sanbr, ENSMUSG00000086439, ENSMUSG00000032985, Ccdc85a, Ccdc88a, Gm12092,
Eml6, Gm8098, Acyp2, ENSMUSG00000083990, Chac2, Bod1, Nsg2, Efcab9, Gm12111, Fgf18, Ranbp17, Kcnip1, Fbll1, Ccng1, Gabra1, Gm12148, Pwwp2a, Gm12160, Nipal4, Timd2, Trim7, Cdk2ap1rt, Mapk9, Mrnip, Sqstm1,
ENSMUSG00000085564, Zfp454, Zfp354b, Sar1b, Ppp2ca, ENSMUSG00000093006, Skp1, Tcf7, 9530068E07Rik, Kif3a, A430108G06Rik, Csf2, Lyrm7, Slc36a2, Sap30l, 2010001A14Rik, Gm12247, Sh3bp5l, Gm12258, Btnl10, ENSMUSG00000106175, H3f4, Zfp867, Cops3, Rasd1,
ENSMUSG00000098502, Srebf1, ENSMUSG00000098349, Llgl1, Kcnj12, Aldh3a1, Gm12273, ENSMUSG00000085762, Zfp286, Pmp22, Mir6923, Gm12303, Gm12304, Mir6406, Ntn1, Hes7, Aloxe3, Cntrob, Trappc1, Kdm6b, Atp1b2, Gm12309, Cd68, Chrnb1, Tmem102,
Tmem256, Gps2, Eif5a, Gabarap, Dlg4, Bcl6b, Bacc1, Alox12e, Pelp1, Arrb2, Med11, Cxcl16, Zmynd15, Mink1, 4930544D05Rik, Gm12315, Slc25a11, Rnf167, Gm12319, Eno3, Kif1c, Inca1, Rabep1, C1qbp, Dhx33,
Gm22927, Slc13a5, ENSMUSG00000086951, Xaf1, Fbxo39, Tekt1, Ankfy1, Atp2a3, Camkk1, 4732414G09Rik, Haspin, Tax1bp3, Emc6, Aspa, Gm49340, Spata22, Rap1gap2, Ccdc92b, ENSMUSG00000093164, Rps12-ps19, Mir132, Mir212, Mir22, Mir3971, Ywhae,
Gm16075, Nxn, Bhlha9, Nsrp1, Mir423, Ankrd13b, Phf12, Flot2, Eral1, Nek8, Pigs, Sarm1, Lgals9, Nf1, Rab11fip4, Rab11fip4os2, Atad5, C030013C21Rik, ENSMUSG00000109297, Ccl2, Ccl8, Tmem132e, ENSMUSG00000081828, Cct6b, Zfp830,
Slfn9, Slfn10, Slfn2, Slfn3, ENSMUSG00000064856, Taf15, Hnf1b, Lhx1, ENSMUSG00000088091, Tubd1, Rps6kb1, Ypel2, Gdpd1, Gm11479, Trim37, Gm11491, ENSMUSG00000098943, ENSMUSG00000105025, ENSMUSG00000099291, ENSMUSG00000104856, ENSMUSG00000098641, ENSMUSG00000104896, ENSMUSG00000098925, ENSMUSG00000105115, Hsf5,
Supt4a, Mks1, Dynll2, Srsf1, Gm11508, Msi2, C030037D09Rik, Akap1, Scpep1, Dgke, Nog, ENSMUSG00000085798, Mmd, Cox11, Stxbp4, Wfikkn2, Ankrd40, Cacna1g, ENSMUSG00000089404, Gm11513, Itga3, Kat7, Gm11520, Nxph3, B4galnt2,
ENSMUSG00000078706, Hoxb4, ENSMUSG00000081249, Sp6, Mrpl10, Lrrc46, Npepps, Gm11592, Srcin1, ENSMUSG00000085586, ENSMUSG00000093004, Mllt6, Spmap1, Fbxo47, Gm11630, Arl5c, Cacnb1, Gm11629, ENSMUSG00000098827, Pnmt, Erbb2, Ikzf3, Psmd3, ENSMUSG00000085955, Gm22059,
Thra, Msl1, Krtap4-25, Gm52966, Krt14, Krt16, Gm12348, Cnp, Plekhh3, Gm11615, Rundc1, Gm27029, Ptges3l, ENSMUSG00000065820, LOC666331, ENSMUSG00000064702, ENSMUSG00000085594, Meox1, Tmub2, Gm11627, Fzd2, ENSMUSG00000086283, Kif18b, Mir6931, Hexim1,
Hexim2, Fmnl1, Rprml, Gosr2, C130046K22Rik, Arf2, Mapt, Gm11639, Tlk2, ENSMUSG00000099681, Dcaf7, Map3k3, Limd2, ENSMUSG00000075480, Icam2, Gm11715, ENSMUSG00000059706, Cacng4, ENSMUSG00000087184, Gm11656, Fam20a, Kcnj2, Mtnap1, Vcf1, Cpsf4l,
Dnai2, Grin2c, Otop2, Cdr2l, Mrpl58, Kctd2, Atp5pd, Mif4gd, Slc25a19, Grb2, Tmem94, H3f3b, Cdk3, Srp68, Exoc7, Prpsap1, Gm11729, Gm34418, ENSMUSG00000054418, 6030468B19Rik, ENSMUSG00000085434, Timp2, Lgals3bp, Cant1, C1qtnf1,
Cbx2, Gm11752, Endov, A930037H05Rik, Nptx1, Hgs, Arl16, Sirt7, Mir6936, ENSMUSG00000053613, Cbr2, Hmga1b, Rab40b, Dtnb, Cenpo, Ptrhd1, ENSMUSG00000073233, Gm32828, 5033421B08Rik, Matn3, Rdh14, 9530020I12Rik, Rad51ap2, Platr19, ENSMUSG00000097627,
ENSMUSG00000066629, Mycn, Gm35208, Nbas, Gm36495, Hpcal1, Gm49330, Gm9229, Gm49929, ENSMUSG00000069755, 3110053B16Rik, Asap2, Adam17, Gm49586, Id2, Cmpk2, Rps7, Trappc12, Myt1l, Sntg2, Gm25408, Fam110c, Dld, Pik3cg, ENSMUSG00000112171,
ENSMUSG00000092931, Snx13, Tspan13, ENSMUSG00000114166, Nrcam, Gm43517, Prkd1, Coch, ENSMUSG00000064663, Eapp, ENSMUSG00000096349, Snx6, Psma6, Nfkbia, Ralgapa1, ENSMUSG00000046747, ENSMUSG00000092949, Pax9, Slc25a21, Clec14a, Sec23a, Gm22973, Lrfn5, Mis18bp1, Dnaaf2,
Pole2, Gm47545, ENSMUSG00000099250, ENSMUSG00000105145, ENSMUSG00000105398, Cdkl1, ENSMUSG00000020992, Gm3086, Pygl, F730035M05Rik, Dact1, Rtn1, Snapc1, Sertad4b-ps, Syne2, Ppp1r36, Churc1, Dcaf5, Exd2, Galnt16, ENSMUSG00000097801, Smoc1, Cox16, Ttc9, Gm48242,
Rgs6, Zfyve1, Numb, Acot3, Gm40474, Acot5, Zfp410, Gm47484, Abcd4, Syndig1l, Gm48709, Prox2, Tmed10, Gm47819, Fos, Gm47863, Tgfb3, Gm48008, Ift43, 4732487G21Rik, Esrrb, Ngb, ENSMUSG00000086689, Flrt2, Gm47116,
ENSMUSG00000113268, Cpsf2, Ndufb1, Slc24a4, Gm16339, Lgmn, Gm20604, Cox8c, Prima1, Gm45777, Serpina1f, Gsc, ENSMUSG00000114826, Gm47650, Gm32635, 1700121N20Rik, Gm2800, Ccnk, Eml1, Evl, Gm16596, Wars1, Wdr25, Dlk1, Dio3,
Ankrd9, ENSMUSG00000097381, 5033406O09Rik, Aspg, Mir203, Adss1, Siva1, Akt1, Cep170b, Gm47474, Jag2, Nudt14, ENSMUSG00000097476, Btbd6, Pacs2, Tex22, Crip1, Zfp386, Ncapg2, D430020J02Rik, Ptprn2, Gm48530, Gm35413, Gm47507, Gm47514,
ENSMUSG00000088609, Chrm3, ENSMUSG00000084734, Lyst, Ggps1, Arid4b, Inhba, Vps41, Stard3nl, Gm42683, Elmo1, Zscan26, Zkscan8, H3c11, H2bc22, H2ac22, ENSMUSG00000106281, Mir1983, Zfp322a, ENSMUSG00000113440, H4c6, H3c6, H2ac8, ENSMUSG00000104771, H2bc8,
H1f4, H3c3, H4c2, ENSMUSG00000075029, H3c1, Slc17a4, Aldh5a1, ENSMUSG00000086448, Dcdc2a, 2610307P16Rik, Cdkal1, Agtr1a, Uqcrfs1, A530084C06Rik, Foxf2, ENSMUSG00000098266, Foxc1, Serpinb6c, 1110046J04Rik, Tubb2a, Tubb2b, Pxdc1, Fam217a, Gm48703, Ly86,
ENSMUSG00000100022, ENSMUSG00000114828, Dsp, ENSMUSG00000103789, Bmp6, Bloc1s5, Gm47400, Gcnt2, ENSMUSG00000114662, Mak, Elovl2, Smim13, Gm26877, ENSMUSG00000100071, Cd83, Gmpr, ENSMUSG00000113987, 5033430I15Rik, Atxn1, Fam8a1, Id4, A330048O09Rik, Gm37238, Wnk2, Card19,
Bicd2, Fbxw17, ENSMUSG00000091383, ENSMUSG00000106200, Gm37872, Diras2, Ror2, Sptlc1, Drd1, Gm48623, Thoc3, 4833439L19Rik, Sncb, Unc5a, Fgfr4, Rgs14, Prr7, Dok3, B4galt7, Txndc15, Tgfbi, Isca1, ENSMUSG00000089875, Tut7, ENSMUSG00000114354,
Gm48500, Dapk1, Gm3325, ENSMUSG00000113081, ENSMUSG00000076246, Zfp935, Gm47418, Gm31218, Gm47194, Slc71a2, Uqcrb, Ramacl, Gm17039, Gm28044, Zfp953, Zfp459, Zfp273, Gm26018, Irx2, ENSMUSG00000093587, Ndufs6, Gm47469, ENSMUSG00000077337, Mctp1, Nr2f1,
Nr2f1os, Gm4813, Lysmd3, ENSMUSG00000114634, Vcan, Rasgrf2, Ankrd34b, Serinc5, Cmya5, Lhfpl2, Tbca, Pde8b, F2r, Iqgap2, Poc5, Polk, Cert1, Gm48133, Plp2rt, ENSMUSG00000097932, Foxd1, Serf1, ENSMUSG00000097022, Smn1, Marveld2,
Mast4, Gm47851, Rgs7bp, Nt5el, Gm31452, Zswim6, Elovl7, Gm15287, Il6st, Mcidas, Gpx8, Cspg4b, ENSMUSG00000088814, Arl15, Ndufs4, Mocs2, Hcn1, Paip1, ENSMUSG00000114369, ENSMUSG00000091563, ENSMUSG00000079391, Gm3248, ENSMUSG00000094634, Gm3411, Gm3667,
Dnase1l3, ENSMUSG00000089785, Cadps, Thoc7, Top2b, ENSMUSG00000114296, Thrb, Usp54, Synpo2l, Pofut4, Ndst2, Plau, Kat6b, Dusp13b, Crb1-ps, Hesx1, Ccdc66, Actr8, Il17rb, Chdh, Cacna1d, Glt8d1, Spcs1, ENSMUSG00000097794, Slc18a3,
Wdfy4, Ptpn20, ENSMUSG00000090389, Gm49080, ENSMUSG00000115275, Gm49124, Bmp4, Gm48917, Cnih1, Gm48933, Gm18811, Gm48986, Tmem260, ENSMUSG00000087756, Otx2os1, Ccnb1ip1, Tep1, Gm26782, Gm49342, Pnp, Mettl17, Hnrnpc, ENSMUSG00000105090, Dad1, Oxa1l,
Lrp10, ENSMUSG00000115767, Ajuba, Acin1, 1700123O20Rik, Pabpn1, Efs, Ngdn, Thtpa, Dhrs4, Psme1, Rnf31, Psme2, Ltb4r2, Ripk3, Mcpt8, Parp4, Zmym5, Gja3, Gjb2, Il17d, Eef1akmt1, 1700039M10Rik, Fgf9, Cab39l,
Setdb2, Amer2, ENSMUSG00000101797, Spata13, ENSMUSG00000115627, Gm37820, Fam124a, Gm18146, Defb30, Ctsb, Neil2, Ccdc25, Scara3, Clu, Trim35, 1700001G11Rik, Adra1a, Pnma2, Ppp2r2a, ENSMUSG00000114621, Tnfrsf10b, Egr3, Sorbs3, Fhip2b, Dok2,
Htr2a, Lrch1, Zc3h13, Cog3, Serp2, Ccdc122, Lacc1, Kbtbd6, Olfm4, Gm9275, Gm49219, ENSMUSG00000114980, Slain1, ENSMUSG00000093192, Ednrb, 4930449E01Rik, Spry2, Gm23437, Gm31072, 1700100I10Rik, Mir18, Mir17, Tgds, Hs6st3, Mbnl2,
Rap2a, Farp1, ENSMUSG00000085133, Gpr18, Clybl, Fbxo4, Plcxd3, Ptger4, Osmr, Nadk2, Zfr, ENSMUSG00000115355, Fbxl7, Ctnnd2, Cmbl, Sema5a, Snhg18, Tspyl5, 9430069I07Rik, Nipal2, Stk3, Osr2, Cox6c, Polr2k, Spag1,
Rnf19a, Ankrd46, ENSMUSG00000115127, Gm49282, Gm10384, Gm41300, Grhl2, ENSMUSG00000097679, ENSMUSG00000115249, ENSMUSG00000115009, Gm45924, Baalc, Zfpm2, Rspo2, Trps1, Mir1907, Med30, Ccn3, Dscc1, Has2, Tbc1d31, Zhx1, Gm29394, Ntaq1, Ndufb9,
Tatdn1, Gm7691, Gm36617, Zfp572, Gm36677, Gm48947, ENSMUSG00000116498, Efr3a, Gm17140, ENSMUSG00000116289, Trappc9, Dennd3, Slc45a4, Mroh5, Arc, 4933427E11Rik, Jrk, Ly6d, Ly6k, Ly6a, Gm28113, Ly6h, ENSMUSG00000099034, Rhpn1, Gm9568,
Mroh6, Sack1h, Nrbp2, Parp10, Cyc1, Kifc2, Ppp1r16a, Lrrc24, Zfp251, Gm49540, ENSMUSG00000116413, Myh9, Csf2rb, Mpst, Il2rb, C1qtnf6, Cyth4, Lgals2, Ankrd54, Sox10, Csnk1e, Kdelr3, Ddx17, Gm49520, Nptxr,
Cbx7, Pdgfb, Tab1, Mgat3, Cacna1i, Enthd1, Sack1f, Slc25a17, Rbx1, Ep300, ENSMUSG00000080527, Zc3h7b, Tnfrsf13c, Naga, Serhl, Poldip3, Rnu12, Cyb5r3, Gm49463, A4galt, Ttll1, Mcat, Tspo, Sult4a1, ENSMUSG00000116072,
Parvb, Parvg, AU022754, Cdpf1, Pkdrej, ENSMUSG00000089680, Ttll8, Panx2, Selenoo, Ppp6r2, Sbf1, Ncaph2, Lmf2, ENSMUSG00000118456, Alg10, Mir7648, Cpne8, Slc2a13, Lrrk2, Gxylt1, ENSMUSG00000116237, Tmem117, ENSMUSG00000095169, ENSMUSG00000095638, Pced1b,
Rpap3, Endou, ENSMUSG00000087397, Vdr, Senp1, ENSMUSG00000097150, Gm34152, Wnt1, Tuba1a, Gm49450, Mcrs1, 1700120C14Rik, Gm49478, Aqp5, Racgap1, Asic1, Cox14, Gm25897, Slc11a2, Gm5475, Tfcp2, Pou6f1, Gm49492, 1110013H19Rik, Tmdd1,
Tamalin, A330009N23Rik, Mir1941, Krt87, Krt86, Krt8, Soat2, Pfdn5, Prr13, Hoxc12, Hoxc11, Hoxc5, Mir615, Cbx5, Zfp385a, Itga5, Gm49509, Gm15885, Coro7, Anks3, Dnaaf8, ENSMUSG00000087168, Tekt5, Dexi, Prm1,
ENSMUSG00000093897, ENSMUSG00000076258, Snx29, Mrtfb, 2310015D24Rik, Gm25276, Ntan1, ENSMUSG00000099314, Cep20, Snai2, Cebpd, Spidr, Top3b, Tmem191, Lztr1, Smpd4, Ccdc74a, Klhl22, ENSMUSG00000116777, Gsc2, Slc25a1, Prodh, Zdhhc8, Ranbp1, Trmt2a,
Dgcr8, Gnb1l, Rtl10, 4930588K23Rik, Gp1bb, Septin5, Gm49601, Cldn5, 2510002D24Rik, Gm28539, Hira, Mrpl40, ENSMUSG00000116922, 2510009E07Rik, Map3k13, 1300002E11Rik, Gm49607, Etv5, Gm15651, ENSMUSG00000084511, Dgkg, Masp1, Rtp4, Gm45338, Lpp,
AU015336, Mb21d2, Opa1, Lrrc15, ENSMUSG00000087605, Acap2, ENSMUSG00000116617, Gm49695, ENSMUSG00000096112, Pigx, Cep19, Dynlt2b, Slc51a, Iqcg, Rpl35a, Kalrn, Sec22a, 1600019K03Rik, Sema5b, Wdr5b, Cox17, ENSMUSG00000095464, Timmdc1, Tmem39a, Arhgap31,
B4galt4, Mir568, Tigit, Gm49735, Gramd1c, Usf3, Boc, Mir3081, Btla, Phldb2, Gm15638, Plcxd2, Nectin3, G730013B05Rik, Cblb, Senp7, Adgrg7, Tbc1d23, Gm49627, Htr1f, Chmp2b, Cadm2, Robo1, Robo2, Hspa13,
Nrip1, Cxadr, Mir155hg, Jam2, Gabpa, Atp5pf, ENSMUSG00000115469, App, Adamts1, Adamts5, Rwdd2b, Grik1, Hunk, Gm49727, Olig1, ENSMUSG00000065811, A930006K02Rik, Gm49626, Gm49625, Atp5po, ENSMUSG00000087190, Gm49722, Gm49725, Sim2, Pigp,
Ttc3, Vps26c, ENSMUSG00000116822, Psmg1, Get1, ENSMUSG00000023795, ENSMUSG00000116941, Gm41517, Ldhal6b, Zdhhc14, Dynlt1b, Rsph3b, Gm49719, Tagap, Cep43, T, Pde10a, Agpat4, ENSMUSG00000085705, Smoc2, Phf10, ENSMUSG00000116655, Dll1, Fam120b, Gm7177,
Prdm9, Zfp960, Zfp160, Zfp54, Zfp51, Gm49691, Zfp52, Zfp943, Zfp942, Zfp947, Zfp994, ENSMUSG00000098164, Zfp945, Zfp40, Mmp25, Hcfc1r1, Thoc6, Cldn9, Gm53023, Flywch1, Gm16275, Flywch2, Prss32, Kctd5, Tedc2,
Rnps1, D330041H03Rik, Pgp, Traf7, Snord60, Rab26os, Nherf2, Zfp598, Ndufb10, Hs3st6, Igfals, Sox8, Cerox1, Gng13, Chtf18, Rpusd1, Haghl, Ccdc78, Jmjd8, Rab40c, Gm16278, Mrpl28, Pdia2, Fam234a, Phf1,
Bak1, Gm26724, Gm10505, Grm4, Nudt3, Gm49741, Rps10, ENSMUSG00000087387, Gm49804, Pacsin1, Scube3, Zfp523, ENSMUSG00000117171, Fance, Rpl10a, Gm49889, Fkbp5, ENSMUSG00000066170, ENSMUSG00000097714, Lhfpl5, Srpk1, Mapk14, Kctd20, ENSMUSG00000117080, Stk38,
ENSMUSG00000117007, Trp53cor1, Gm18271, Ppil1, Gm50068, Tbc1d22bos, Mir7667, Glo1, Ubash3a, Slc37a1, ENSMUSG00000118295, Gm50455, Notch3, Rasal3, Cyp4f17, Zfp101, Hnrnpm, Angptl4, B3galt4, H2-K2, ENSMUSG00000092512, AA388235, Brd2, H2-DMa, Tap1
